Organism: Gallus gallus
Source: Gene Ontology annotations
Aspect: molecular function
Evidence codes: IBA biological aspect of ancestor; IEA electronic annotation

Genes annotated directly (1):
- CGAS: enables, IBA; IEA

GO term: 2',3'-cyclic GMP-AMP synthase activity
Catalysis of the reaction: ATP + GTP = 2 diphosphate + cyclic G-P(2'-5')A-P(3'-5') (cyclic 2',3' GAMP).
Identifier: GO:0061501
Synonyms: 2',3' cyclic GMP-AMP synthase activity; 2',3' cyclic-GMP-AMP synthase activity; cyclic 2',3' GAMP synthase activity
Parent terms: is a cyclic GMP-AMP synthase activity
